Brain_Misawa05_103genes
Homo sapiens, GeneSigDB

Supplementary Table 1. Up-regulated genes in NR1I2-stably expressing NB cells

Tissue: Brain
Study organism: Human
Platform: Custom cDNA Array
Source paper: PMID 16288011, SuppTable11

Genes (65):
- LILRB5 (leukocyte immunoglobulin like receptor B5)
- SNAP91 (synaptosome associated protein 91)
- CISH (cytokine inducible SH2 containing protein)
- PLEKHA1 (pleckstrin homology domain containing A1)
- ASCL2 (achaete-scute family bHLH transcription factor 2)
- GUCY1A1 (guanylate cyclase 1 soluble subunit alpha 1)
- RPL39L (ribosomal protein L39 like)
- SCN2B (sodium voltage-gated channel beta subunit 2)
- GLI2 (GLI family zinc finger 2)
- PCDHA4 (protocadherin alpha 4)
- SCD (stearoyl-CoA desaturase)
- DKKL1 (dickkopf like acrosomal protein 1)
- LDB1 (LIM domain binding 1)
- ARL2 (ARF like GTPase 2)
- HHEX (hematopoietically expressed homeobox)
- CORO2A (coronin 2A)
- TIAL1 (TIA1 cytotoxic granule associated RNA binding protein like 1)
- STK11 (serine/threonine kinase 11)
- AP3S2 (adaptor related protein complex 3 subunit sigma 2)
- BARD1 (BRCA1 associated RING domain 1)
- RP1 (RP1 axonemal microtubule associated)
- ORM1 (orosomucoid 1)
- L1CAM (L1 cell adhesion molecule)
- TGM2 (transglutaminase 2)
- B4GALT5 (beta-1,4-galactosyltransferase 5)
- PLCE1 (phospholipase C epsilon 1)
- TCEA1 (transcription elongation factor A1)
- PALS2 (protein associated with LIN7 2, MAGUK p55 family member)
- NELFA (negative elongation factor complex member A)
- APP (amyloid beta precursor protein)
- LRP8 (LDL receptor related protein 8)
- RDH5 (retinol dehydrogenase 5)
- OPA3 (outer mitochondrial membrane lipid metabolism regulator OPA3)
- OCM (oncomodulin)
- INSL6 (insulin like 6)
- PLA2G2A (phospholipase A2 group IIA)
- ADNP (activity dependent neuroprotector homeobox)
- TMPRSS4 (transmembrane serine protease 4)
- UXT (ubiquitously expressed prefoldin like chaperone)
- EXT1 (exostosin glycosyltransferase 1)
- PCDHB10 (protocadherin beta 10)
- GNE (glucosamine (UDP-N-acetyl)-2-epimerase/N-acetylmannosamine kinase)
- FGFR3 (fibroblast growth factor receptor 3)
- BMP15 (bone morphogenetic protein 15)
- OMP (olfactory marker protein)
- MPIG6B (megakaryocyte and platelet inhibitory receptor G6b)
- KCNJ15 (potassium inwardly rectifying channel subfamily J member 15)
- SURF1 (SURF1 cytochrome c oxidase assembly factor)
- GSTT2 (glutathione S-transferase theta 2 (gene/pseudogene))
- ICAM5 (intercellular adhesion molecule 5)
- BCAT2 (branched chain amino acid transaminase 2)
- ERCC1 (ERCC excision repair 1, endonuclease non-catalytic subunit)
- DNAI2 (dynein axonemal intermediate chain 2)
- MAFG (MAF bZIP transcription factor G)
- APOA1 (apolipoprotein A1)
- ADAMTS2 (ADAM metallopeptidase with thrombospondin type 1 motif 2)
- CCNA1 (cyclin A1)
- PFKFB4 (6-phosphofructo-2-kinase/fructose-2,6-biphosphatase 4)
- TIMM10 (translocase of inner mitochondrial membrane 10)
- SLC22A11 (solute carrier family 22 member 11)
- TRPV4 (transient receptor potential cation channel subfamily V member 4)
- PGAM1 (phosphoglycerate mutase 1)
- RPS16 (ribosomal protein S16)
- EPHX1 (epoxide hydrolase 1)
- TOP3B (DNA topoisomerase III beta)
